mRNA binding (part 1 of 2)
Arabidopsis thaliana, Gene Ontology annotations

Binding to messenger RNA (mRNA), an intermediate molecule between DNA and protein. mRNA includes UTR and coding sequences, but does not contain introns.

Identifier: GO:0003729
Parent terms: is a RNA binding
Child terms with annotated genes: mRNA 3'-UTR binding (30); iron-responsive element binding (3); triplet codon-amino acid adaptor activity (11); mRNA 5'-UTR binding (7); mRNA cap binding (2); mRNA CDS binding (1); sequence-specific mRNA binding (11)
Aspect: molecular function
Evidence codes: HDA high-throughput direct assay; IBA biological aspect of ancestor; IDA direct assay; IEA electronic annotation; IPI physical interaction; NAS non-traceable author statement; TAS traceable author statement

Genes annotated directly (890):
- AAC1: enables, IDA PMID:32344669
- ABCF2: enables, IDA PMID:32344669
- ABCF5: enables, IDA PMID:32344669
- ABCG35: enables, IDA PMID:32344669
- ACT8: enables, HDA PMID:27729395
- AGO1: enables, HDA PMID:27729395; IDA PMID:32344669
- AGO2: enables, HDA PMID:27729395; IDA PMID:32344669
- AGT: enables, IDA PMID:32344669
- ALY4 (ALWAYS EARLY 4): enables, HDA PMID:27729395; IDA PMID:32344669; IBA
- ANNAT4: enables, HDA PMID:27729395
- AOAT2 (alanine-2-oxoglutarate aminotransferase 2): enables, IDA PMID:32344669; IEA
- APE1: enables, IDA PMID:32344669
- ARF1: enables, IDA PMID:32344669
- ARF1A1C: enables, IDA PMID:32344669
- ARFA1B: enables, IDA PMID:32344669
- ARFA1D: enables, IDA PMID:32344669
- ARFA1E: enables, IDA PMID:32344669
- ARFA1F: enables, IDA PMID:32344669
- ARP1: enables, HDA PMID:27729395; IBA
- AT1G01080 (RNA-binding (RRM/RBD/RNP motifs) family protein): enables, HDA PMID:27729395; IDA PMID:32344669; IBA; IEA
- AT1G01320: enables, IDA PMID:32344669; IEA
- AT1G02150: enables, HDA PMID:27729395; IDA PMID:32344669; IBA
- AT1G03457: enables, IDA PMID:23437850; HDA PMID:27729395; IDA PMID:32344669; IBA; 1 more
- AT1G04480: enables, IDA PMID:32344669
- AT1G04990: enables, HDA PMID:27729395; IDA PMID:32344669; IBA; IEA
- AT1G06710: enables, IDA PMID:23658225; IBA
- AT1G07070: enables, IDA PMID:32344669; IEA
- AT1G07210: enables, IDA PMID:32344669
- AT1G07920: enables, IDA PMID:32344669; IEA
- AT1G07930: enables, HDA PMID:27729395; IDA PMID:32344669; IEA
- AT1G07940 (GTP binding Elongation factor Tu family protein): enables, IDA PMID:32344669; IEA
- AT1G10580: enables, IDA PMID:32344669
- AT1G10590: enables, HDA PMID:27729395; IDA PMID:32344669; IBA
- AT1G11480: enables, HDA PMID:27729395
- AT1G11860: enables, IDA PMID:32344669
- AT1G12800: enables, HDA PMID:27729395; IDA PMID:32344669
- AT1G13730: enables, HDA PMID:27729395; IDA PMID:32344669; IBA
- AT1G13930: enables, IDA PMID:32344669
- AT1G14170: enables, HDA PMID:27729395; IDA PMID:32344669; IBA
- AT1G14710: enables, HDA PMID:27729395; IDA PMID:32344669; IEA; IBA
- AT1G14930: enables, IDA PMID:32344669
- AT1G15200: enables, IDA PMID:32344669
- AT1G15250: enables, HDA PMID:27729395; IDA PMID:32344669
- AT1G15270: enables, IDA PMID:32344669
- AT1G15280: enables, HDA PMID:27729395; IDA PMID:32344669; IEA
- AT1G15290: enables, IDA PMID:32344669; IEA
- AT1G15480: enables, IDA PMID:32344669; IBA; IEA
- AT1G15810 (S15/NS1, RNA-binding protein): enables, IDA PMID:32344669
- AT1G16445: enables, IDA PMID:32344669
- AT1G18485 (Pentatricopeptide repeat (PPR) superfamily protein): enables, IDA PMID:32344669; IEA
- AT1G18540: enables, IDA PMID:32344669
- AT1G19720: enables, IDA PMID:32344669
- AT1G20110: enables, HDA PMID:27729395
- AT1G20220: enables, HDA PMID:27729395; IDA PMID:32344669
- AT1G20880: enables, HDA PMID:27729395; IDA PMID:32344669
- AT1G20970: enables, HDA PMID:27729395; IDA PMID:32344669
- AT1G22330: enables, IDA PMID:32344669
- AT1G22910: enables, HDA PMID:27729395; IDA PMID:32344669; IBA
- AT1G23410: enables, IDA PMID:32344669; IBA; IEA
- AT1G26460: enables, IDA PMID:32344669
- AT1G26880: enables, IDA PMID:32344669
- AT1G27090: enables, HDA PMID:27729395; IDA PMID:32344669
- AT1G27400: enables, IDA PMID:32344669
- AT1G29250: enables, HDA PMID:27729395; IDA PMID:32344669
- AT1G29310: enables, IDA PMID:32344669
- AT1G29350: enables, HDA PMID:27729395; IDA PMID:32344669; IBA
- AT1G29370: enables, IDA PMID:32344669
- AT1G29965: enables, IDA PMID:32344669
- AT1G31920: enables, IDA PMID:32344669
- AT1G33120: enables, IDA PMID:32344669
- AT1G33330 (Class I peptide chain release factor): enables, IDA PMID:32344669
- AT1G33470: enables, HDA PMID:27729395; IDA PMID:32344669
- AT1G34030: enables, HDA PMID:27729395; IDA PMID:32344669
- AT1G36240: enables, IDA PMID:32344669
- AT1G41880: enables, IDA PMID:32344669; IEA
- AT1G44920: enables, IDA PMID:32344669
- AT1G45230: enables, IDA PMID:32344669
- AT1G48570: enables, IDA PMID:32344669; IBA
- AT1G48650: enables, IDA PMID:32344669
- AT1G48830: enables, HDA PMID:27729395; IDA PMID:32344669
- AT1G50920: enables, IDA PMID:32344669
- AT1G52300 (Zinc-binding ribosomal protein family protein): enables, IDA PMID:32344669
- AT1G53210: enables, IDA PMID:32344669
- AT1G53645: enables, HDA PMID:27729395; IDA PMID:32344669
- AT1G54290: enables, IDA PMID:32344669; IEA
- AT1G54410: enables, IDA PMID:32344669
- AT1G55890: enables, IDA PMID:32344669; IBA; IEA
- AT1G58684: enables, HDA PMID:27729395; IDA PMID:32344669; IEA
- AT1G58983: enables, HDA PMID:27729395; IDA PMID:32344669; IEA
- AT1G59359: enables, HDA PMID:27729395; IDA PMID:32344669; IEA
- AT1G60000: enables, HDA PMID:27729395; IDA PMID:32344669; IBA; IEA
- AT1G60770 (Tetratricopeptide repeat (TPR)-like superfamily protein): enables, IDA PMID:32344669; IBA
- AT1G62780: enables, IDA PMID:32344669
- AT1G64510: enables, IDA PMID:32344669
- AT1G65352: enables, IDA PMID:32344669
- AT1G66260: enables, HDA PMID:27729395; IDA PMID:32344669; IBA
- AT1G66810: enables, IPI with ADPG1 PMID:25228083; IEA; IBA
- AT1G67325: enables, HDA PMID:27729395; IBA
- AT1G67430 (Ribosomal protein L22p/L17e family protein): enables, IDA PMID:32344669
- AT1G67700: enables, IDA PMID:32344669
- AT1G69250: enables, HDA PMID:27729395; IDA PMID:32344669; IBA
- AT1G70600: enables, IDA PMID:32344669; IEA
- AT1G70770: enables, HDA PMID:27729395; IDA PMID:32344669
- AT1G71210 (Pentatricopeptide repeat (PPR) superfamily protein): enables, IDA PMID:32344669; IBA
- AT1G71460: enables, IDA PMID:32344669
- AT1G72660: enables, IDA PMID:32344669
- AT1G72730: enables, IDA PMID:32344669; IEA
- AT1G73180: enables, IDA PMID:32344669
- AT1G73230: enables, IDA PMID:32344669
- AT1G73530 (RNA-binding (RRM/RBD/RNP motifs) family protein): enables, IDA PMID:32344669
- AT1G73940: enables, IDA PMID:32344669
- AT1G74050: enables, IDA PMID:32344669
- AT1G74060: enables, HDA PMID:27729395; IDA PMID:32344669
- AT1G74270: enables, IDA PMID:32344669; IEA
- AT1G75560: enables, HDA PMID:27729395
- AT1G76010: enables, HDA PMID:27729395; IDA PMID:32344669; IPI with HSFA2 PMID:35817823
- AT1G76380: enables, IDA PMID:32344669
- AT1G76460: enables, HDA PMID:27729395; IDA PMID:32344669
- AT1G76810: enables, IDA PMID:32344669
- AT1G77030: enables, IDA PMID:32344669
- AT1G77940: enables, IDA PMID:32344669
- AT1G78260: enables, HDA PMID:27729395; IDA PMID:32344669
- AT1G79080: enables, IDA PMID:32344669
- AT1G79090: enables, HDA PMID:27729395; IDA PMID:32344669
- AT1G79540: enables, IDA PMID:32344669; IBA
- AT1G80000: enables, HDA PMID:27729395; IDA PMID:32344669; IEA; IBA
- AT2G01250: enables, HDA PMID:27729395; IDA PMID:32344669
- AT2G02160: enables, HDA PMID:27729395; IDA PMID:32344669; IBA
- AT2G03270 (DNA-binding protein): enables, IDA PMID:32344669
- AT2G03640: enables, HDA PMID:27729395; IDA PMID:32344669; IBA
- AT2G04390: enables, IDA PMID:32344669; IEA
- AT2G04520 (Nucleic acid-binding, OB-fold-like protein): enables, IDA PMID:32344669
- AT2G05220: enables, IDA PMID:32344669; IEA
- AT2G07696: enables, IDA PMID:32344669; IBA
- AT2G07715: enables, IDA PMID:32344669
- AT2G09990: enables, IDA PMID:32344669
- AT2G15690: enables, IDA PMID:32344669
- AT2G16880: enables, IDA PMID:32344669
- AT2G17360: enables, IDA PMID:32344669
- AT2G17970: enables, IDA PMID:28923956; IEA; IBA
- AT2G18940: enables, HDA PMID:27729395; IDA PMID:32344669; IBA
- AT2G19730: enables, IDA PMID:32344669
- AT2G19740: enables, IDA PMID:32344669
- AT2G19750: enables, IDA PMID:32344669
- AT2G19870: enables, IDA PMID:32344669
- AT2G20060: enables, IDA PMID:32344669
- AT2G20450: enables, IDA PMID:32344669; IEA
- AT2G21580 (Ribosomal protein S25 family protein): enables, IDA PMID:32344669
- AT2G24060: enables, IDA PMID:32344669; IEA
- AT2G24420: enables, IDA PMID:32344669
- AT2G25210: enables, IDA PMID:32344669
- AT2G25670 (uncharacterized protein): enables, IDA PMID:32344669
- AT2G25970: enables, HDA PMID:27729395; IDA PMID:32344669; IBA
- AT2G27710: enables, IDA PMID:32344669
- AT2G27720: enables, IDA PMID:32344669
- AT2G27900: enables, IDA PMID:32344669
- AT2G30780: enables, IDA PMID:32344669; IEA
- AT2G31610: enables, HDA PMID:27729395; IDA PMID:32344669
- AT2G32000: enables, HDA PMID:27729395
- AT2G33370: enables, IDA PMID:32344669
- AT2G33410: enables, HDA PMID:27729395; IDA PMID:32344669; IBA
- AT2G33845: enables, HDA PMID:27729395; IDA PMID:32344669; IBA
- AT2G34040: enables, HDA PMID:27729395; IDA PMID:32344669
- AT2G34160 (Alba DNA/RNA-binding protein): enables, IDA PMID:32344669
- AT2G34250: enables, IDA PMID:32344669
- AT2G34357: enables, IDA PMID:32344669
- AT2G34480: enables, HDA PMID:27729395; IDA PMID:32344669
- AT2G34620: enables, IDA PMID:32344669
- AT2G35130: enables, IDA PMID:32344669; IBA
- AT2G35410 (RNA-binding (RRM/RBD/RNP motifs) family protein): enables, HDA PMID:27729395; IPI with psbA PMID:31793101; IDA PMID:32344669; IBA
- AT2G35920: enables, IDA PMID:32344669
- AT2G36160: enables, IDA PMID:32344669
- AT2G36170: enables, IDA PMID:32344669; IBA; IEA
- AT2G36580: enables, IDA PMID:32344669
- AT2G37020: enables, IDA PMID:32344669
- AT2G37190: enables, IDA PMID:32344669; IEA
- AT2G37220: enables, HDA PMID:27729395; IDA PMID:32344669; IBA; IEA
- AT2G37230: enables, HDA PMID:27729395; IDA PMID:32344669; IBA
- AT2G38610 (RNA-binding KH domain-containing protein): enables, HDA PMID:27729395; IDA PMID:32344669; IBA
- AT2G39260: enables, HDA PMID:27729395
- AT2G39390: enables, IDA PMID:32344669; IBA
- AT2G40010: enables, IDA PMID:32344669
- AT2G40290: enables, HDA PMID:27729395
- AT2G40510: enables, IDA PMID:32344669; IBA; IEA
- AT2G40590: enables, HDA PMID:27729395; IDA PMID:32344669; IBA; IEA
- AT2G41060: enables, IDA PMID:32344669; IEA
- AT2G41840: enables, HDA PMID:27729395; IDA PMID:32344669; IEA
- AT2G42520: enables, IDA PMID:32344669; IBA
- AT2G42710: enables, IDA PMID:32344669
- AT2G43030: enables, IDA PMID:32344669
- AT2G44120: enables, HDA PMID:27729395; IDA PMID:32344669
- AT2G45620: enables, HDA PMID:27729395
- AT2G45710: enables, HDA PMID:27729395; IDA PMID:32344669
- AT2G45810: enables, HDA PMID:27729395; IBA
- AT2G46780: enables, HDA PMID:27729395; IDA PMID:32344669
- AT2G47250 (RNA helicase family protein): enables, IDA PMID:32344669; IEA
- AT2G47610: enables, IDA PMID:32344669
- AT2G47680: enables, HDA PMID:27729395; IDA PMID:32344669
- AT2G47850: enables, HDA PMID:27729395; IDA PMID:32344669; IBA; IEA
- AT3G01920: enables, IDA PMID:32344669
- AT3G02080: enables, IDA PMID:32344669
- AT3G02560: enables, HDA PMID:27729395; IDA PMID:32344669
- AT3G02650: enables, IDA PMID:32344669; IBA
- AT3G03920: enables, IDA PMID:32344669
- AT3G04760: enables, IDA PMID:32344669; IBA
- AT3G04840: enables, HDA PMID:27729395; IDA PMID:32344669
- AT3G04920: enables, HDA PMID:27729395; IDA PMID:32344669; IEA
- AT3G05060: enables, IDA PMID:32344669
- AT3G05560: enables, HDA PMID:27729395; IDA PMID:32344669
- AT3G06410: enables, HDA PMID:27729395; IDA PMID:32344669; IBA; IEA
- AT3G06980: enables, IDA PMID:32344669; IBA
- AT3G07030: enables, HDA PMID:27729395; IDA PMID:32344669
- AT3G07110: enables, HDA PMID:27729395; IDA PMID:32344669; IBA
- AT3G07660 (flocculation protein (DUF1296)): enables, HDA PMID:27729395; IDA PMID:32344669
- AT3G07810: enables, HDA PMID:27729395; IDA PMID:32344669; IBA
- AT3G08530: enables, IDA PMID:32344669
- AT3G09200: enables, IDA PMID:32344669
- AT3G09440: enables, IDA PMID:32344669
- AT3G09500 (Ribosomal L29 family protein): enables, HDA PMID:27729395; IDA PMID:32344669; IBA
- AT3G09630: enables, HDA PMID:27729395; IDA PMID:32344669
- AT3G09680: enables, IDA PMID:32344669
- AT3G10090: enables, IDA PMID:32344669
- AT3G10610: enables, IDA PMID:32344669; IEA
- AT3G11250: enables, IDA PMID:32344669
- AT3G11510: enables, HDA PMID:27729395; IDA PMID:32344669
- AT3G13120: enables, IDA PMID:32344669
- AT3G13150: enables, IDA PMID:32344669; IBA
- AT3G13160: enables, IDA PMID:32344669; IBA; IEA
- AT3G13224: enables, HDA PMID:27729395; IDA PMID:32344669
- AT3G13580: enables, HDA PMID:27729395; IDA PMID:32344669
- AT3G13990: enables, HDA PMID:27729395; IDA PMID:32344669
- AT3G14100: enables, IDA PMID:24469793; HDA PMID:27729395; IDA PMID:32344669; IEA; 1 more
- AT3G14330: enables, IDA PMID:32344669; IBA; IEA
- AT3G14600: enables, IDA PMID:32344669
- AT3G15010: enables, HDA PMID:27729395; IDA PMID:32344669; IBA
- AT3G15590: enables, IDA PMID:32344669; IBA; IEA
- AT3G15680: enables, HDA PMID:27729395; IPI with AT4G29920, AT5G57130 PMID:29808026; IDA PMID:32344669; IBA
- AT3G16080: enables, IDA PMID:32344669
- AT3G16780 (Ribosomal protein L19e family protein): enables, HDA PMID:27729395; IDA PMID:32344669
- AT3G18580: enables, IDA PMID:32344669
- AT3G20230: enables, IDA PMID:32344669
- AT3G20930 (RNA-binding (RRM/RBD/RNP motifs) family protein): enables, IDA PMID:32344669
- AT3G21215: enables, HDA PMID:27729395; IDA PMID:32344669
- AT3G21300: enables, IDA PMID:32344669
- AT3G22150: enables, IDA PMID:32344669; IEA
- AT3G22230: enables, IDA PMID:32344669
- AT3G23450: enables, HDA PMID:27729395; IDA PMID:32344669
- AT3G23700: enables, HDA PMID:27729395; IPI with psbA PMID:31793101; IDA PMID:32344669
- AT3G23900: enables, IPI with CPK28 PMID:32690890
- AT3G24830: enables, HDA PMID:27729395; IDA PMID:32344669; IBA
- AT3G25150: enables, HDA PMID:27729395; IDA PMID:32344669; IBA
- AT3G26560: enables, HDA PMID:27729395
- AT3G26630: enables, IDA PMID:32344669
- AT3G27700: enables, HDA PMID:27729395; IDA PMID:32344669
- AT3G28900: enables, IDA PMID:32344669
- AT3G29230: enables, IDA PMID:32344669
- AT3G45030: enables, HDA PMID:27729395; IDA PMID:32344669
- AT3G46610: enables, IDA PMID:32344669; IBA
- AT3G46630: enables, IDA PMID:32344669
- AT3G47370: enables, HDA PMID:27729395; IDA PMID:32344669
- AT3G48440: enables, IDA PMID:32344669; IBA; IEA
- AT3G49910: enables, HDA PMID:27729395; IDA PMID:32344669
- AT3G50370: enables, HDA PMID:27729395; IDA PMID:32344669
- AT3G51620: enables, HDA PMID:27729395
- AT3G51950: enables, HDA PMID:27729395
- AT3G52660: enables, HDA PMID:27729395; IDA PMID:32344669; IBA
- AT3G52990: enables, IDA PMID:32344669
- AT3G53170: enables, IDA PMID:32344669; IEA; IBA
- AT3G53430: enables, IDA PMID:32344669; IEA
- AT3G53870: enables, HDA PMID:27729395; IDA PMID:32344669
- AT3G55750: enables, IDA PMID:32344669; IEA
- AT3G56340: enables, IDA PMID:32344669; IBA; IEA
- AT3G57490: enables, IDA PMID:32344669; IEA
- AT3G58510: enables, HDA PMID:27729395; IDA PMID:32344669; IBA
- AT3G58570: enables, HDA PMID:27729395; IDA PMID:32344669; IBA
- AT3G58700: enables, HDA PMID:27729395; IDA PMID:32344669
- AT3G59040: enables, IDA PMID:32344669; IBA
- AT3G60750: enables, IDA PMID:32344669
- AT3G61240: enables, HDA PMID:27729395; IDA PMID:32344669; IBA
- AT3G61690: enables, HDA PMID:27729395
- AT3G62200: enables, IDA PMID:32344669
- AT3G62240: enables, HDA PMID:27729395; IDA PMID:32344669
- AT3G62310: enables, IDA PMID:32344669; IEA
- AT3G62360: enables, IDA PMID:32344669
- AT3G62870: enables, IDA PMID:32344669
- AT4G01290: enables, HDA PMID:27729395; IDA PMID:32344669
- AT4G01310: enables, IDA PMID:32344669
- AT4G01990: enables, IDA PMID:32344669; IBA
- AT4G02230: enables, IDA PMID:32344669
- AT4G02840: enables, IDA PMID:26842463
- AT4G02940: enables, IPI with FT, SPL3, SPL9 PMID:29180595; IEA; IBA
- AT4G09040: enables, HDA PMID:27729395; IPI with psbA PMID:31793101; IDA PMID:32344669
- AT4G10450: enables, IDA PMID:32344669
- AT4G10970: enables, IDA PMID:32344669
- AT4G11175: enables, IDA PMID:32344669
- AT4G14300: enables, HDA PMID:27729395; IDA PMID:32344669; IBA
- AT4G14301 (uncharacterized protein): enables, IDA PMID:32344669
- AT4G14990: enables, HDA PMID:27729395
- AT4G15000: enables, IDA PMID:32344669
- AT4G15640: enables, IDA PMID:32344669
- AT4G16720: enables, IDA PMID:32344669; IEA
- AT4G16830: enables, IDA PMID:25783413; HDA PMID:27729395; IDA PMID:32344669; IBA
- AT4G17390: enables, HDA PMID:27729395; IDA PMID:32344669; IEA
- AT4G17520 (Hyaluronan / mRNA binding family): enables, HDA PMID:27729395; IDA PMID:32344669; IBA
- AT4G17560: enables, IDA PMID:32344669; IEA
- AT4G18100: enables, IDA PMID:32344669
- AT4G18520: enables, IDA PMID:32344669
- AT4G20980: enables, IDA PMID:32344669
- AT4G24330: enables, IDA PMID:32344669
- AT4G25730: enables, IDA PMID:32344669
- AT4G25740: enables, HDA PMID:27729395; IDA PMID:32344669
- AT4G26230: enables, IDA PMID:32344669
- AT4G26370: enables, IDA PMID:32344669
- AT4G26650: enables, HDA PMID:27729395; IDA PMID:32344669
- AT4G27090: enables, HDA PMID:27729395; IDA PMID:32344669; IEA
- AT4G27130: enables, IDA PMID:32344669; IEA
- AT4G28080: enables, IDA PMID:32344669; IEA
- AT4G28440 (Nucleic acid-binding, OB-fold-like protein): enables, HDA PMID:27729395; IDA PMID:32344669; IBA
- AT4G29390: enables, IDA PMID:32344669
- AT4G29410: enables, IDA PMID:32344669
- AT4G29750: enables, IDA PMID:32344669; IEA; IBA
- AT4G30690: enables, IDA PMID:32344669; IEA
- AT4G30800: enables, IDA PMID:32344669; IEA
- AT4G30825: enables, IDA PMID:32344669
- AT4G31210: enables, IDA PMID:32344669
- AT4G31230: enables, IDA PMID:32344669
- AT4G31340: enables, IDA PMID:32344669
- AT4G31985 (Ribosomal protein L39 family protein): enables, IDA PMID:32344669
- AT4G34670: enables, HDA PMID:27729395; IDA PMID:32344669
- AT4G34910: enables, IDA PMID:32344669
- AT4G35610: enables, IDA PMID:32344669
- AT4G35785: enables, HDA PMID:27729395; IDA PMID:32344669
- AT4G35850: enables, IDA PMID:32344669
- AT4G36090: enables, IDA PMID:32344669; IEA
- AT4G36130: enables, IDA PMID:32344669
- AT4G36680: enables, HDA PMID:27729395; IDA PMID:32344669; IBA
- AT4G36960: enables, HDA PMID:27729395; IDA PMID:32344669
- AT4G37510: enables, IDA PMID:32344669
- AT4G38710: enables, HDA PMID:27729395; IDA PMID:32344669; IBA
- AT4G38780: enables, HDA PMID:27729395
- AT4G38950: enables, IDA PMID:32344669
- AT4G39040: enables, IDA PMID:32344669
- AT4G39200: enables, IDA PMID:32344669
- AT5G02450 (Ribosomal protein L36e family protein): enables, IDA PMID:32344669
- AT5G02530: enables, HDA PMID:27729395; IDA PMID:32344669; IBA
- AT5G02610: enables, IDA PMID:32344669; IBA
- AT5G02830: enables, IDA PMID:32344669; IBA
- AT5G02870: enables, HDA PMID:27729395; IDA PMID:32344669
- AT5G02960: enables, IDA PMID:32344669
- AT5G03850 (Nucleic acid-binding, OB-fold-like protein): enables, IDA PMID:32344669
- AT5G04800: enables, HDA PMID:27729395; IDA PMID:32344669; IEA
- AT5G04810: enables, IDA PMID:32344669; IBA
- AT5G07090: enables, HDA PMID:27729395; IDA PMID:32344669
- AT5G08180: enables, IDA PMID:32344669
- AT5G08650: enables, IDA PMID:32344669
- AT5G09510: enables, IDA PMID:32344669
- AT5G10690: enables, IDA PMID:32344669; IBA
- AT5G13770: enables, IDA PMID:32344669; IBA
- AT5G13780: enables, IDA PMID:32344669
- AT5G14460: enables, IDA PMID:32344669
- AT5G14520: enables, IDA PMID:32344669
- AT5G15200: enables, HDA PMID:27729395; IDA PMID:32344669
- AT5G15270: enables, HDA PMID:27729395; IDA PMID:32344669
- AT5G15520: enables, HDA PMID:27729395
- AT5G15980: enables, IDA PMID:32344669; IBA
- AT5G16130 (Ribosomal protein S7e family protein): enables, HDA PMID:27729395; IDA PMID:32344669
- AT5G18380: enables, HDA PMID:27729395; IDA PMID:32344669
- AT5G18550: enables, HDA PMID:27729395; IDA PMID:32344669; IBA; IEA
- AT5G19350: enables, HDA PMID:27729395; IDA PMID:32344669; IEA; IBA
- AT5G20290: enables, HDA PMID:27729395; IDA PMID:32344669
- AT5G21222: enables, IDA PMID:32344669; IBA
- AT5G24490 (30S ribosomal protein): enables, IDA PMID:32344669
- AT5G25490: enables, IDA PMID:32344669
- AT5G25754: enables, HDA PMID:27729395
- AT5G25757: enables, HDA PMID:27729395
- AT5G26180: enables, IDA PMID:32344669
- AT5G27120: enables, IDA PMID:32344669
- AT5G27770: enables, HDA PMID:27729395; IDA PMID:32344669
- AT5G27850: enables, HDA PMID:27729395; IDA PMID:32344669; IEA
- AT5G28060: enables, IDA PMID:32344669; IEA
- AT5G35530: enables, IDA PMID:32344669
- AT5G35680: enables, IDA PMID:32344669
- AT5G35970: enables, IDA PMID:32344669
- AT5G39570: enables, HDA PMID:27729395
- AT5G39850: enables, IDA PMID:32344669
- AT5G39980: enables, IDA PMID:32344669; IBA
- AT5G40490: enables, HDA PMID:27729395; IDA PMID:32344669
- AT5G42310: enables, IDA PMID:32344669; IBA; IEA
- AT5G42950: enables, HDA PMID:27729395; IDA PMID:32344669
- AT5G43960: enables, HDA PMID:27729395; IDA PMID:32344669; IBA
- AT5G44320: enables, IDA PMID:32344669
- AT5G45775 (Ribosomal L5P family protein): enables, HDA PMID:27729395; IDA PMID:32344669
- AT5G46420: enables, IDA PMID:32344669
- AT5G46430: enables, IDA PMID:32344669
- AT5G46580: enables, IPI with CAF2, CAF1 PMID:34884441; IBA
- AT5G47190: enables, IDA PMID:32344669; IEA
- AT5G47210: enables, HDA PMID:27729395; IDA PMID:32344669; IBA
- AT5G47620: enables, IDA PMID:32344669; IBA
- AT5G47930: enables, IDA PMID:32344669
- AT5G48760: enables, IDA PMID:32344669; IBA
- AT5G51980: enables, HDA PMID:27729395; IDA PMID:32344669
- AT5G52650: enables, HDA PMID:27729395; IDA PMID:32344669
- AT5G54580: enables, IDA PMID:32344669
- AT5G54760 (Translation initiation factor SUI1 family protein): enables, IDA PMID:32344669; IEA
- AT5G55220: enables, IDA PMID:32344669
- AT5G55550: enables, HDA PMID:27729395; IDA PMID:32344669
- AT5G56670: enables, IDA PMID:32344669
- AT5G56710: enables, IDA PMID:32344669
- AT5G57960: enables, IDA PMID:32344669
- AT5G58530: enables, IDA PMID:32344669
- AT5G59950: enables, HDA PMID:27729395; IDA PMID:32344669; IBA
- AT5G60390: enables, IDA PMID:32344669; IEA
- AT5G60670: enables, IDA PMID:32344669; IEA
- AT5G60980: enables, HDA PMID:27729395; IDA PMID:32344669; IBA
- AT5G61140: enables, HDA PMID:27729395
- AT5G61170: enables, IDA PMID:32344669
- AT5G62300: enables, HDA PMID:27729395; IDA PMID:32344669
- AT5G63120: enables, HDA PMID:27729395; IDA PMID:32344669; IBA
- AT5G63190: enables, IDA PMID:32344669
- AT5G63260: enables, HDA PMID:27729395; IDA PMID:32344669; IBA; IEA
- AT5G64100: enables, HDA PMID:27729395
- AT5G64670: enables, IDA PMID:32344669; IEA
- AT5G65260: enables, IDA PMID:32344669
- AT5G66470: enables, IDA PMID:32344669
- AT5G66520: enables, IDA PMID:32344669
- AT5G66540: enables, IDA PMID:32344669
- AT5G66860: enables, HDA PMID:27729395; IDA PMID:32344669
- ATARCA: enables, IDA PMID:32344669
- ATE1: enables, IDA PMID:32344669
- ATG2: enables, IDA PMID:32344669
- ATL5: enables, IDA PMID:32344669
- ATMS1 (Cobalamin-independent synthase family protein): enables, IDA PMID:32344669
- AtNug2: enables, IDA PMID:32344669
- atpA (ATP synthase CF1 alpha subunit): enables, IDA PMID:32344669
- atpB: enables, IDA PMID:32344669
- ATPD: enables, IDA PMID:32344669
- atpE (ATP synthase CF1 epsilon subunit): enables, IDA PMID:32344669
- atpI (ATP synthase CF0 A subunit): enables, IDA PMID:32344669
- ATRBP45C: enables, HDA PMID:27729395; IDA PMID:32344669; IEA; IBA
- ATRZ-1A: enables, HDA PMID:27729395; IDA PMID:32344669; IBA
- AtRZ-1b: enables, IDA PMID:32344669; IBA
- AtRZ-1c: enables, HDA PMID:27729395; IDA PMID:32344669; IBA
- ATU2AF65A: enables, IDA PMID:32344669
- ATWHY2: enables, HDA PMID:27729395; IDA PMID:32344669; IBA
- AVP1 (Inorganic H pyrophosphatase family protein): enables, IDA PMID:32344669
- BBC1 (breast basic conserved 1): enables, HDA PMID:27729395; IDA PMID:32344669
- BPG2 (P-loop containing nucleoside triphosphate hydrolases superfamily protein): enables, IDA PMID:32344669
- BSM: enables, IDA PMID:32344669
- BTF3: enables, IDA PMID:32344669
- BTI2: enables, IDA PMID:32344669
- BTR1L: enables, HDA PMID:27729395; IDA PMID:32344669; IBA
- c-NAD-MDH1: enables, IDA PMID:32344669
- CA1: enables, IDA PMID:32344669
- CAB1: enables, IDA PMID:32344669
- CAB2: enables, IDA PMID:32344669
- CAB3: enables, IDA PMID:32344669
- CAF1: enables, IDA PMID:32344669
- CAF2: enables, IDA PMID:32344669; IBA
- CAT3: enables, HDA PMID:27729395; IDA PMID:32344669
- CCR1: enables, HDA PMID:27729395; IDA PMID:32344669; IBA; IEA
- CFM2: enables, IDA PMID:32344669; IEA; IBA
- CFM3B: enables, IDA PMID:32344669; IEA; IBA
- CID10: enables, HDA PMID:27729395; IDA PMID:32344669; IEA
- CID11: enables, HDA PMID:27729395; IDA PMID:32344669; IEA
- CID12: enables, IDA PMID:32344669; IEA
- CID4: enables, HDA PMID:27729395; IDA PMID:32344669; IBA; IEA
- CID7: enables, HDA PMID:27729395
- CLPC1: enables, IDA PMID:32344669
- CP12-1: enables, IDA PMID:32344669
- CP29: enables, HDA PMID:27729395; IDA PMID:32344669; IBA; IEA
- CP31B (chloroplast RNA-binding protein 31B): enables, HDA PMID:27729395; IDA PMID:32344669; IBA; IEA
- CP33: enables, HDA PMID:27729395; IDA PMID:32344669; IBA; IEA
- CPN60B: enables, IDA PMID:32344669
- Cpn60beta2: enables, IDA PMID:32344669
- CPR5: enables, IPI with PRL1, FIP1[V] PMID:35137215; IBA
- CPSF30: enables, HDA PMID:27729395; IDA PMID:32344669; IBA; IEA
- CRB: enables, IDA PMID:32344669
- CRD1: enables, IDA PMID:32344669
- CRR21: enables, IDA PMID:32344669; IEA
- CRR22: enables, IDA PMID:32344669
- CRY3: enables, IDA PMID:32344669
- CSDP1: enables, HDA PMID:27729395; IDA PMID:32344669; IBA; IEA
- CSP3: enables, HDA PMID:27729395; IDA PMID:32344669; IBA
- CSP41A (chloroplast stem-loop binding protein of 41 kDa): enables, IDA PMID:32344669
- CSTF64: enables, IDA PMID:12379796; IBA
- CSTF77: enables, IDA PMID:12379796; IBA
- DCP2: enables, IDA PMID:18025047
- DCP5: enables, HDA PMID:27729395; IDA PMID:32344669; IBA
- DIN10: enables, HDA PMID:27729395
- DRG1: enables, IDA PMID:32344669
- ECIP1: enables, IDA PMID:32344669
- ECT1: enables, HDA PMID:27729395; IDA PMID:32344669; IBA; IEA
- ECT10: enables, HDA PMID:27729395; IDA PMID:32344669; IBA; IEA
- ECT2 (evolutionarily conserved C-terminal region 2): enables, HDA PMID:27729395; IDA PMID:32344669; IPI with AT3G53970 PMID:32416015; IBA; 1 more
- ECT3: enables, IDA PMID:32344669; IBA; IEA
- ECT4: enables, HDA PMID:27729395; IDA PMID:32344669; IBA; IEA
- ECT5: enables, HDA PMID:27729395; IDA PMID:32344669; IEA
- ECT6: enables, HDA PMID:27729395; IDA PMID:32344669; IEA
- ECT8 (evolutionarily conserved C-terminal region 8): enables, HDA PMID:27729395; IDA PMID:32344669; IEA
- EIF3A: enables, HDA PMID:27729395; IDA PMID:32344669
- EIF3C: enables, HDA PMID:27729395; IDA PMID:32344669
- EIF3E: enables, HDA PMID:27729395
- EIF3G1: enables, HDA PMID:27729395; IDA PMID:32344669
- EIF4A-2: enables, HDA PMID:27729395; IDA PMID:32344669; IEA
- EIF4A-III: enables, HDA PMID:27729395; IDA PMID:32344669; IBA; IEA
- EIF4A1: enables, IDA PMID:32344669; IEA
- EIF4B1: enables, HDA PMID:27729395; IDA PMID:32344669; IBA
